Set: Frizzled domain
Species: Homo sapiens
Database: Harmonizome dataset InterPro Predicted Protein Domain Annotations
Link: https://www.ebi.ac.uk/interpro/entry/IPR020067
Set type: protein domain
Association: protein-protein domain associations by sequence similarity to domain signatures
Measurement: association by computational motif search

Genes (23):
COL18A1, CORIN, CPZ, FRZB, FZD1, FZD10, FZD2, FZD3, FZD4, FZD5, FZD6, FZD7, FZD8, FZD9, MFRP, MUSK, ROR1, ROR2, SFRP1, SFRP2, SFRP4, SFRP5, SMO
